Gene set: glucose homeostasis (GO:0042593)
Species: Caenorhabditis elegans
Database: WormEnrichr library GO Biological Process AutoRIF
Set type: genes linked to the term through PubMed papers that mention both

Genes (12):
- daf-16 (Forkhead box protein O)
- F15E6.3 (Glycine-rich cell wall structural protein)
- fasn-1 (Fatty acid synthase)
- fdgt-1 (Facilitated glucose transporter protein 1)
- glod-4 (Glyoxalase 1)
- gspd-1 (Glucose-6-phosphate 1-dehydrogenase)
- hosl-1 (Hormone-sensitive lipase)
- idh-1 (Isocitrate dehydrogenase)
- ins-7 (Insulin-like peptide 7;putative insulin-like peptide beta-type 4)
- lin-28 (Protein lin-28)
- nas-37 (Zinc metalloproteinase nas-37)
- sbp-1 (Processed sterol regulatory element binding protein sbp-1)
